Organism: Homo sapiens
Source: miEAA, miRPathDB WikiPathways mature

microRNAs (2):
hsa-miR-155-5p, hsa-miR-711

microRNA set: Tryptophan metabolism
